# histone H3K4 trimethyltransferase activity

Organism: Caenorhabditis elegans
Source: Gene Ontology annotations
Aspect: molecular function
Evidence codes: IEA electronic annotation; ISS sequence or structural similarity

Catalysis of the reaction: L-lysyl4-[histone H3] + 3 S-adenosyl-L-methionine = 2 H+ + N6,N6-trimethyl-L-lysyl4-[histone H3] + 3 S-adenosyl-L-homocysteine. This reaction is the successive addition of three methyl groups to the unmethylated lysine residue at position 4 of histone H3, producing histone H3K4me3.

Genes annotated directly (1):
- set-2 (Histone-lysine N-methyltransferase set-2): enables, IEA; ISS

Identifier: GO:0140999
Synonyms: histone H3K4 trimethylase activity; histone lysine N-trimethyltransferase activity (H3-K4 specific)
Parent terms: is a histone H3K4 methyltransferase activity
